Organism: Homo sapiens
Source: Enrichr library Elsevier Pathway Collection
Set type: genes taking part in a curated pathway
Resource: http://www.transgene.ru/disease-pathways/

Genes (28):
- CDH1 (cadherin 1)
- TNFRSF10A (TNF receptor superfamily member 10a)
- LRP6 (LDL receptor related protein 6)
- MMP2 (matrix metallopeptidase 2)
- VEGFD (vascular endothelial growth factor D)
- KDR (kinase insert domain receptor)
- NOTCH1 (notch receptor 1)
- MMP9 (matrix metallopeptidase 9)
- ESR1 (estrogen receptor 1)
- CCND1 (cyclin D1)
- ERBB2 (erb-b2 receptor tyrosine kinase 2)
- AKT1 (AKT serine/threonine kinase 1)
- CDK4 (cyclin dependent kinase 4)
- IGF1R (insulin like growth factor 1 receptor)
- MMP7 (matrix metallopeptidase 7)
- FLT4 (fms related receptor tyrosine kinase 4)
- SRC (SRC proto-oncogene, non-receptor tyrosine kinase)
- FZD7 (frizzled class receptor 7)
- EGFR (epidermal growth factor receptor)
- CTNNB1 (catenin beta 1)
- CTSB (cathepsin B)
- MMP3 (matrix metallopeptidase 3)
- TGFBR1 (transforming growth factor beta receptor 1)
- VEGFC (vascular endothelial growth factor C)
- CCNB1 (cyclin B1)
- VEGFA (vascular endothelial growth factor A)
- KIT (KIT proto-oncogene, receptor tyrosine kinase)
- FLT1 (fms related receptor tyrosine kinase 1)

Gene list: Proteins with Altered Expression in Breast Cancer
